MYOG (myogenin) (part 4 of 4)
Homo sapiens, GTRD 20.06

Method: at least one ChIP-seq meta-cluster of the factor in the promoter, -1000 to +100 bp from the transcription start site

Bound genes, continued:
CARHSP1 LRRCC1 ENSG00000223716 LINC02122 AC092484.1 MEIS2 SRP68 RAP1B MIR4422HG LINC01497 ZNF165 ISCA1 LINC00589 ENSG00000237251 MIR4458HG HSPB7 LOC400622 DNAJC5 DUSP11 TTC6 GATM MIR27B SLC44A3-AS1 MIR4487 ZNF529
ENSG00000213026 AL049780.2 AGER AMY2B IFITM2 MIR6825 CORO7 AQP4-AS1 C2orf80 CCL24 ENSG00000235911 SULT1A1 ENSG00000228700 RMI2 FOXP1 ENSG00000267422 SMC3 SEC62 WASF2 LOC124900293 BAX MXD1 SERF2 MARK2 VWC2L
STOML3 ENSG00000274817 DSE LOC100130612 ENSG00000229715 ENSG00000237137 LAMA4 RHBDD2 MGST3 AL391863.1 ENSG00000259664 CAP1 DDOST IGSF21 RNU5E-6P DPY19L4 ZNF786 AC109309.1 LINC02070 IFNAR1 RNU6-813P MAST3 RNA5SP192 H2AZ2-DT ENSG00000226819
SLCO4A1-AS1 MYCBPAP ABCB9 DCTN3 AC087257.1 TCEAL9 ENSG00000256637 PYCR1 AC019197.1 RNU6-597P ZBTB37 FSTL3 FGF12-AS2 LOC101926964 AC007448.3 BAALC TMEM108 LINS1 FIRRE ENSG00000213755 CEACAM1 LRFN4 MANBAL HMGB1P23 SNU13
ENSG00000225259 SCTR ENSG00000253702 C3orf49 TP53 FHIT ENC1 TPM2 RNF141 EVI5 FANCL ELAPOR2 ENSG00000270604 CT62 BCDIN3D NAT1 PPM1N EEFSEC ERH RN7SL503P TENT5C-DT VPS39 TTC28-AS1 RN7SL524P SMCR8
KRT80 RNU6-809P MIR3199-2 EPC1 SIPA1L3 RBBP6 HMGN3 MRPL48 ST7-AS2 HOMER3 AC091979.1 ENSG00000276109 TP53BP1 RPS20P28 HCG25 ENSG00000276302 ODAD2 LINC00479 LINC00174 EFCAB14 SLC14A2 VASH2 FAM174B DHFR FTCDNL1
MRTFA PCDHGB7 MIR5688 NCKAP5 COPS7A BHLHE40-AS1 GOSR1 OR51A6P AL390195.1 PXN-AS1 PARD3 CSTF2T MAP4K3-DT LRCH2 AC090409.2 RNU7-169P PCDHB3 BCL2L2-PABPN1 RPTOR ATOH8 ENSG00000232273 FUBP1 POGK AC104129.1 PLEKHM3
ENSG00000274430 AC064805.1 MIR4258 RGS20 PYGO1 ENSG00000224579 OCSTAMP SVOP ZNF609 EMC2 GZF1 ENSG00000260905 FAM3C NXPH1 ZDHHC6 PPP2R1B ENSG00000270993 ENSG00000225806 AC100827.4 SH2B3 ABHD10 AL121612.1 ELMO2P1 ENSG00000225879 ZFYVE26
KIF9 PLA2G1B PKD1L1 RBCK1 CPVL-AS1 MMP16 C10orf62 PREX1 EPN2-AS1 MYCL-AS1 NIN MIR4646 AC103876.1 EYA1 CPEB3 STK4 CYP4F2 C1QBP AC004825.2 MIR1322 SEC31A LERFS AC008897.2 AC090409.1 ZDBF2
RGP1 RCAN3 ENSG00000225511 BRD8 EML5 STMN4 RNF130 ECSIT MRPL40 TOMM34 ESR2 SPEG EPHB2 YES1 PVRIG CTR9 MOSPD3 VIM ARPC5L PAM16 AREG ENSG00000249452 ADGRG1 MIOS NUP107
NUP155 MIR597 PIGBOS1 VIT ZNF419 IGFBP7 CLCN3 ENSG00000004866 HSPG2 ITGA4 LINC01679 AC104623.1 SLC1A7 JAM2 MMP24 OBP2A ENSG00000279536 KRR1 H4C16 BECN1 MIR4790 ENSG00000276460 DRC11L AGTR1 AL356488.2
RN7SL402P DLD PIP5K1A RNU6-494P ENSG00000231967 MYO5B STON2 ROMO1 KLF2-DT ENSG00000267265 NFX1 B3GNT4 RAPGEF2 AC104982.2 PRPS1 PRKN ENSG00000220848 PCAT5 LINC01016 LOC124903031 C10orf88B TCIM GABBR2 PSMA3 MIR378D2HG
AC108134.3 ENSG00000235619 SIL1 ENSG00000213352 SLC37A4 LINC01563 WFDC2 PCSK7 AC092807.3 FZD1 ZNF227 SCAMP2 ILKAP ZC3H18 TCEAL7 ENSG00000244712 ARHGDIA ZSCAN5A TEX261 ENSG00000280097 DEPDC5 TNNT1 UVSSA SUGT1P1 CHKB
USP17L7 RPL36AP49 EPN3 DDIAS ENSG00000164053 S100A10 ENSG00000265028 CSH2 LINC01531 ENOSF1 QPCT HPX BMPR1B RNU6-474P KCNJ2-AS1 ENSG00000234967 BTK PTPN23-DT TBC1D10B ENSG00000227702 AL590133.1 POLE ENSG00000276185 KRT82 HPS3
PJA1 TEP1 DLG1 NEK11 ADGRL2 NELL1 ENSG00000241526 P3R3URF STX5 SYCP2 AL355490.2 SLMAP LINC02199 AC083801.2 ZNF283 VPS50 PLSCR1 AC009831.3 ZNF75D PPIL6 SWAP70 AC067750.1 STKLD1 NLE1 ENSG00000276960
MGP MST1L ENSG00000251508 KRT72 PDLIM4 RNA5SP221 RPS2 MBNL2 RTL9 EME1 AC090772.2 MDS2 MIR629 ENSG00000270443 MIR4672 ENSG00000249820 ENSG00000249141 MT-TL2 AL049812.2 ZNF300 TMEM263 ARMH4 FOXA3 ZSCAN21 POLE4
ENSG00000263013 METTL9 ETNK1-DT SNRNP25 DOCK6 TAF1D MAT2B NUP62 LDOC1 TNFRSF12A GTF2F2 ENSG00000275675 AC099811.5 ERI3 GATA6-AS1 AKT1S1 ENSG00000266397 MT-TH MIR2114 ARHGAP9 SINHCAF ZFR CCDC92 ENSG00000230910 WWC2-AS1
PLEKHA5 RPL36AP18 TGM4 ZSCAN31 AC020656.1 AC087260.1 RNU6-608P RNA5SP432 CBFA2T2 ENSG00000224897 ENSG00000255704 FKBP9 ZNF432 SSBP2 ENSG00000202260 ALDH1A3 RPAP3 MIR548AQ AC010997.3 NKAPD1 LINC01644 ENSG00000224908 RNA5SP429 AC010320.3 TMEM123
ENSG00000260870 ZNF714 LGALSL RAB17-DT NRF1 ENSG00000186369 RAVER1 CNPY2 PACRG HMGCS1 MIR4710 NEMF LATS1 ROCK1 FAM219A AC093382.1 RBAK-RBAKDN NADK LYPLA1 VGLL3 ENSG00000253915 ENSG00000282827 TMEM175 MIS12 ENSG00000255254
AC016885.2 VPS36 UBE2E2 DENND6A STT3A-AS1 RNU4-15P RNF139-DT RAB27A SH3GLB1 AC009063.3 TMEM35B RBM47 ENSG00000224321 ADGRF5P1 AL135746.1 CDH1 ENSG00000279246 GFM1 ENSG00000279127 AARSD1 PRR4 MIR3661 UBE2V2 SIGLEC1 LINC03009
SLC25A43 MIR4663 MAPK4 ARPP19 SNORD53B RAD51AP1 USP34 TSC22D4 ANP32A EPHB4 ENSG00000259251 BCL2 ENSG00000215105 LOC100420658 LINC00466 LOC124905716 GSN-AS1 ENSG00000196096 NFKB1 TXNDC9 LUZP1 RBMX2 AC048387.1 ENSG00000269019 STUB1
ZNF816 ENSG00000245904 AREL1 SIX1 ZNF84 MTX2 ASIC1 CERS3 KRAS TMEM109 EPHA1-AS1 SNORA9 ENSG00000279119 RPH3AL COA7 TTI2 SLC28A2-AS1 CTXN3 ENSG00000280110 NORAD DOCK4 ABRACL DHFR2 ENSG00000224839 FXR1
FMNL3 ENSG00000280233 FBXO46 AL161757.2 MIR297 RNU6-183P AP003555.1 RNF149 SPARCL1 SYNE1 AC107926.1 LINC01888 AC022001.2 QRSL1 AC011586.1 ENSG00000217878 RTKN2 GXYLT1 OSTCP1 AC064799.2 AC137894.1 ZIM2-AS1 SRM ZSCAN25 KLHL28
EPHA7 MED8 ANKK1 AC003092.1 MTCP1 LOC101928924 PPP1R9A SEL1L STK35 ENSG00000249649 TRPM2 ENSG00000230952 FTLP18 LOC124900427 C10orf95 MSRB3 SNHG15 NR1H2 CPXM1 ENSG00000267120 RN7SL460P PRORP MCCC1 IFNL4 AL023584.2
GRIN2B CDK17 SPOCK2 PTPN1 AC104825.1 NSUN2 TRIM49B ENSG00000105793 ENSG00000223508 EXD1 ENSG00000272446 AL357172.1 AMBRA1 UBAP2 IFT38 CPED1 EPB41L3 MIR203B ENSG00000235679 AC104564.4 RIT1 CTBS TRMT1 RGS17 TCF4
ENSG00000236107 AC010634.1 ENSG00000276991 CNTN4 PTCD3 MIR3926-2 RPL34P22 TMEM187 ENSG00000199218 GASK1B ENSG00000225746 CRACD ZNF408 TIGD7 CORO1A SMO RMDN2 ENSG00000225770 ZSWIM2 RSRP1 PLD3 ERI1 ENSG00000257228 ENSG00000235218 CAPN7
CDK1 AGBL5-AS1 NME9 UCHL5 AC015540.1 ENSG00000216753 ENSG00000260602 MIR575 SERPINA7 AKAP13 SH3BGRL HMGB1P31 POLN SNX7 CPEB4 GMEB1 TOX-DT ENSG00000228036 ENSG00000234379 ERBB2 ENSG00000270447 RPSAP31 PDXDC1 RYR3 CDK2AP1
REXO5 KATNAL1 SHANK1 FHL1 WDR19 GAK LMF1-AS1 MED22 UBE2F NCOA6 ZFPM2 MIR3124 NHSL3 MTNAP1 AXDND1 DHPS KCTD7 MYMK CLDN4 SDK2 CALR ENSG00000283590 SMIM2-AS1 RHOBTB2 RSKR
WDR77 ENSG00000258311 ATF1 INPP4B CYCS PTGES3 GPX8 TTC17 RNPS1 ANKRD55 ENSG00000225156 ENSG00000234784 ZNF224 ENSG00000256566 RNU6-1218P HAUS1 LITAF ENSG00000253477 AL138762.1 HHAT SNORD13 RBAK PROM2 TMEM39A CTNNA2
DOCK7 UBAP1L MAPRE2 LOC100419700 GALNTL6 CDC42EP3 LINC01053 PAQR9-AS1 RNASEK-C17orf49 ENSG00000249183 SNX29 R3HDM2 C11orf52 UST ENSG00000278448 ERBB4 ICE2 QKI RN7SL828P ENSG00000267446 TRAPPC4 ZNF654 AC022367.1 TUBA1A SLC36A1
RACK1 PHOX2A ENSG00000226284 AL133297.1 GNB2 DCTN2 AC009163.4 TMEM256P2 BYSL UNC119B CCL3-AS1 ENSG00000205488 RETREG3 AP001628.1 POLR1A PTPRA CCDC195 PIK3CD-AS2 OFD1P17 AQP1 NOL8 ITPR1-DT ENSG00000223546 MRGPRX6P H2AZ1
LINC01915 MDP1 KMT5B AL354919.2 NDUFAF6 PANO1 RPS14 KRT8P12 RBM28 GS1-24F4.2 TTC8 ENSG00000253779 PRPF38B COQ2 AL354726.1 CYRIA CDH5 PHC3 MPRIP PARP16 DDX46 MIR365A DYNLRB2 MAST2 ERMAP
TCF7L1 CACNA2D4 WARS2-AS1 ENSG00000224732 IGKV6D-41 AC004494.1 MFHAS1 DNAJC13 ZNF182 AAR2 ZNF420 CNP LINC03002 MIR31HG TMX3 SLC12A5 RORB IDNK TNFAIP2 FERRY3 KCNB1 EML1 CACTIN KANSL1-AS1 HTT
MSL3 DGKH AL365356.3 ABCD2 TRMT5 VPS26B AC015522.1 LOC100533631 ZNF503-AS1 MT-CYB PIK3R6 SHOC2 ENSG00000271086 TPP1 UCN3 DEPP1 CDC7 NIPAL1 RGR ANKRD23 LONRF3 BRCA2 NAT9 PEX3 LOC105373888
KRABD3 ENSG00000229468 SCARNA11 BLK NFS1 HEBP2 ZNF680 DXO ENSG00000226025 LINC02168 AL158152.2 ENSG00000249465 ENSG00000224426 MARCHF6 FEM1B IL34 SPART-AS1 MYPOP ENSG00000243038 NKAIN1 RPL27 TJP2 HCG20 CYP2R1 ERI2
SMIM10L2B PLCXD2 OTOG AKAP10 DNAJC25 TAOK1 ENSG00000226455 ENSG00000226242 AC022537.1 PNO1 CCDC138 AK8 NBPF1 MTURN AC005759.1 LIMA1 MIB2 JADE2 CHAF1A ZNHIT6 CPAMD8P1 RIOK2 EFTUD2 SSPN-AS1 MAGOH
TRIB3 CCDC162P AC003991.1 EPHA1 ENSG00000270287 MYO5C SNORA71A ENSG00000232901 ENSG00000228959 WIPF1 ZDHHC24 EIF5B ENSG00000276486 AC126696.1 LRRC74B ZSWIM3 NGRN STK31 CDC42BPB BTBD19 ACVR2B ID1 STPG1 BRF1 ITIH4
L3MBTL3 SNORD59A ADAT2 KLHL13 NUMBL MIR3684 ENSG00000215002 ZWILCH AC105105.2 AC020980.1 ENSG00000270316 MRPS23 MIR4684 TMC7 RN7SL132P AC079313.2 INSYN2A ERAP2 AC104534.1 RNU6-285P IMPG1 RNY1 ZNF865 PPP3CB-AS1 AL049539.1
ENSG00000230161 RNU6-1038P RNU6-640P SEH1L LIMS2 MAN1B1-DT MFRP STARD6 LINC01465 TUBB8P1 MIR4519 KTN1-AS1 NDUFB3 ENTPD5 ZFAND2A ENSG00000270111 KCNA5 AC090692.1 DNAJC25-GNG10 IRF1 FASTKD5 CAPG BTNL9 PPP2R5C METTL25B
MRPL50 ENSG00000258565 ENSG00000237990 LPIN2 RPL11 UNC119 HYAL2 STARD3 PRKAB1-AS1 KHDC4 AC068987.3 MTERF1 CFAP95 CFAP57 NAPB FENDRR RANGRF ENSG00000267452 BIVM PPIAP84 DHX40 AC103952.1 RPL9P19 AC087521.4 LRRC8C
ENSG00000230658 ADAM18 GPATCH8 ACOT9 RNA5SP137 ENSG00000243243 RAB34 CYP1B1-AS1 ZNF581 SNORD35B CAD TXNIP OR7E47P PPP2R2A ARHGEF7 TRMT61B RPL3 PLCG1 ATP13A1 NCK2 ADAM9 VAPA ZNF655 TXNL4B LINC01690
TM6SF2 ARID5B RNU6-145P SPRED2 BBX ZC3H12C MOCS2-DT EIF4B P2RX6 ENSG00000254225 REXO4 TEX38 ADH1A AC011754.1 LINC02443 AC013565.3 RNU6-759P STAT2 HACD2 SNAP25 ATG4C AGPAT4-IT1 EPHA3 TMEM150A RNA5SP385
CMAS STRIP2 SCFD1 TRAF3IP2-AS1 SLC26A4 MIR4437 MIR762HG BNIP2 LINC00463 ZNF793 ADRM1 CACNG6 ENSG00000198106 AL356441.1 STAB1 INTS6-AS1 MET RAMP2 AL031848.1 NUP42 AC116456.1 PPARG ENSG00000228814 KAT8 SMARCD1
SCARNA13 RPL15 ABHD3 TP53I3 ESCO1 THAP9 BRD3OS SNORA71C CSPG5 SLC6A8 AC018866.1 DPY19L3-DT AC017104.1 UBR7 C10orf90 PSME3 PHTF1 LINC00658 NCBP2L DDX11-AS1 CDC14B MORC2-AS1 TTC12 RBM17 EIPR1
ENSG00000237126 QTGAL RPS6P19 RNU2-17P RPL21P48 ENSG00000225053 GRK4 TSPAN14 C18orf32 PNLIPRP1 ENSG00000254313 UBP1 PI4KB AP003680.1 RYR2 ENSG00000257681 RPL7P53 TESMIN ARHGAP4 MYOM1 ENSG00000279412 MAP2 ANXA4 LSR CSNK1G3
PTPN18 RN7SL635P KATNBL1P1 AC108751.4 SRP72 ADGRD1 TEX264 CTNND1 LOC283038 MRPS22 TMEM88 TAAR8 TXNDC17 ENSG00000269776 DIP2A TUBD1 TMEM200A AMBP ASAP1 RSAD2 ZC2HC1A YPEL4 GRID2 ENSG00000249069 ORMDL1
SLC38A2 MYO1B RPL6P1 DNAH6 ENSG00000236352 FCHO2 ABCC4 UTP23 GATA6 HAPLN1 ZNF385D-AS2 GATAD2B AC026401.1 PLCB2 ENSG00000258077 ZNF585A ZNF580 ENSG00000188002 CCDC57 GRIP1 CBLN2 LINC01607 POMP LOC102724220 PAX8-AS1
LINC03011 VIP AL161937.1 UGT2B7 ZNF638 HDAC1 FAM161A ATP8A1 RNF152 PKIG POLR2J4 LINC02358 EMC4 AC090651.1 SHLD2 EXTL2 ENSG00000253808 ENSG00000260729 COL7A1 SLC27A5 SOX6 LAMP1 TILRLS COQ7 FXYD2
ENSG00000242703 AL390037.1 CHAC2 ENSG00000233836 PDCD10 ST6GALNAC2 TSC2 AL138731.1 SMAD5 NDUFB9 ZBTB1 SH2D6 LINC03143 PTK2 AC016590.3 AC009411.1 ENSG00000224563 LINC01885 MATN2 IL32 ZNF230-DT RRN3P1 RPL31P20 ENSG00000279015 RPL17P39
ARL2 NHLRC2 ECI2-DT MIB1 LOC124906377 KRT85 SRP9 FBF1 ENSG00000240429 TRIM45 SNHG12 NR6A1 NCOA7 SNRPG TCF12 NOL4 YWHAB TSPAN19 ENSG00000173867 RNY1P1 NELFCD LOC100507336 ABCA4 NDUFA1 CANX
SPICP5 MIR4729 SNX30-DT LRRD1 SSTR5 LINC01750 CXCR2 GPER1 SZT2 TANGO6 ASB18 MIR4756 ZNF773 PSMB3 MIR325HG NDUFB1 CDC73 RTBDN-AS1 CHN2 LOC100287498 ENSG00000184220 CCDC86P2 AHI1 DPCD ENSG00000237729
SLC12A9-AS1 ENSG00000280096 RECQL5 ECT2 MCTP1 CHCHD3 CNPPD1 SEPTIN9 LOC780529 ITGA1 BLMH OPRD1 AC025257.1 APCDD1 ZNF607 CNOT6 AC091730.1 GRWD1 ENSG00000279237 ENSG00000279036 PNPLA2 ZNF225-AS1 RSL24D1P3 RDUR TMEM245
MALAT1 UQCRB PRRC2A NAV1 AC105398.1 GPATCH4 WWTR1 TTC12-DT RPS25 CDK5 MRAP2 AC006967.2 RPL35A SERPINF1 SNORD24 SNORA69 ITGB1BP2 POLR2D HNRNPA1 ANKRA2 ZBED5 VWA3B ENSG00000225094 ENSG00000255054 CYTH2
STX12 RNVU1-14 PAPOLG USP32 LINC01260 DDX10 COX6A1P7 AL354892.2 AEBP2 AL050327.1 CENPH PGAP1 AC007938.3 ENSG00000275689 SBK2 ENSG00000256984 NPM1P23 CCDC33 DPAGT1 ENSG00000235701 LIPC SIRT7 AC092813.2 ENSG00000277563 IDH3B
AC090948.2 CCDC59 LOC101927040 JCAD MAP1LC3A ENSG00000279992 CLPS FBLIM1 HSD52 PDE7B-AS1 KRT18P26 ENSG00000281126 IFT46 ENSG00000254886 ENSG00000278104 TRAF3 RPRD2 ENSG00000228665 PCNP ICMT AL035416.1 TMEM139 RPS27P22 LINC01721 ENSG00000230913
PKP4 TRPM4 NRSN2 TPRG1 LINC02029 TRNAU1AP MAOA VPS52 MACROD2-IT1 SEMA6C DOCK4-AS1 CCT8 OGFR-AS1 SPON2 ENSG00000267436 FAM161B ATG2B ENSG00000231210 MSGN1 ENSG00000279281 CLP1 RPL30 FOXK1 MIR1587 ENSG00000271612
LOC124906892 RAD51 ENSG00000258048 TET2 NIPBL RMC1 RPS9 MED29 ENSG00000234142 ENSG00000279300 BCAT1 ENSG00000260861 OSTM1 CPAP ENSG00000255714 NTRK1 AL035658.1 GNA13 AC026124.2 LCDR LINC02762 CASP4 PARVA ALS2 SLC8A2
SREBF1 AP001922.2 AL031772.1 MPZ H3P41 IHO1 ALOX15 BTF3 ZNF890P WFDC6 ENSG00000261431 TACC1 VPS13B-DT SMIM19 CT45A10 SUN2 NEMP1 ENSG00000159216 SERTAD2 ENSG00000236790 ATP13A3 SON OGFRL1 ENSG00000231916 FAM229A
RPL12P7 ENSG00000213981 LSM14B GTF2I-AS1 AC068397.1 ARID4B DRAXIN PGAM1P6 ALLC POLA2 IGLV5-45 SETD4 RNU6-1045P TSLIG2 CLDND1 ENSG00000280304 RRN3 NT5M FHL2 NT5C2 GNAZ EIF3B PRDM5 CARD19 AC008073.1
LOC124902567 CIART PSCA EPAS1 CDH17 AL591167.1 AP003396.3 FBXW7 ENSG00000251209 ZNF281 BBOX1 MICOS13 FADS1 ENSG00000280158 SEC14L5 BDNF RAPGEF6 CTTNBP2 ENSG00000228082 ARNT2 AC009133.2 RPL23AP8 ENSG00000242444 PAX6 CCN5
TYRP1 PPP4R1 ENSG00000230310 ARPC5 LOC124900463 CC2D2B AP005264.1 AC104316.2 WWC1 RFFL HMGB1P30 FADD PIGL LINC02612 RNU6-44P LINC01535 AL450992.1 KLHL25P1 SDAD1 HJV SDE2 ENSG00000279859 GEMIN5 SDC3 ARRDC4
CYB5R1 EFCAB5 FBXO10 RNU2-59P ENSG00000237360 CEP68 NXPE3 VPS45 AC012588.1 ENSG00000250740 ANKMY1 NFRKB COX20 ST6GALNAC4 RABGEF1 HDDC3 ENSG00000231619 GSTM3 EPS15-AS1 EIF2AK3-AS1 COX7A2L AL606519.1 OAS2 ZRANB2-DT HCFC2
LINC01082 TMEM223 EMX2 RAB5B ENSG00000229036 PRPF3 AC011815.2 AC005280.1 ACSF3 GLE1 CEP128 AC109809.1 EFCAB13 DCLK1 ZNF780B TMEM252 WDR7 MAML2 AC068675.1 LOC101928450 AC093799.1 AL138812.1 ENSG00000232830 MTCYBP14 ATP2A1-AS1
LAMB4 BAZ2B AGXT RNU6-709P GLI1 Z99774.1 GASK1B-AS1 ENSG00000262619 Telomerase-vert AC131934.1 MAP4K4 VN1R38P MPP1 SLC44A1 AC084871.1 CENPM NCOR2 ENSG00000204860 NDUFS2 UNK STAT1 SLC25A28 ATG4A AL117332.1 XAF1
CDK6 PARK7 THAP5 AL157813.1 ENSG00000242242 PRELID1P7 LINC01376 LRRC58 EGR2 ABITRAM NGLY1 TUG1 CNTLN AP001107.3 ENSG00000271849 GRAMD1A OR7A19P AL132642.1 HOXC-AS1 SKA2 AL158147.1 ZNF862 HOTAIR PARP11-AS1 LOC100131496
MIR5186 ARMC8 SLC22A5 MKLN1-AS FTX IQGAP1 LOC124900409 ENSG00000248238 CAB39L LINC02112 METTL16 MIR5192 EIF3J-DT SNHG17 PSMD3 CD3D H2AC6 RN7SL342P CAPRIN2 FMO4 VTRNA1-1 TEX41 SERPINB8 PMS1 LINC01513
ENSG00000230185 AC005703.1 ENSG00000259475 ALMS1P1 BLM AC074050.2 ENSG00000258941 RPL38 UXS1 ENSG00000278041 CACNA2D1 AKT2 TMEM201 USP5 AC091965.1 MRPL51 EXOC1 PPP1R14B-AS1 IGSF23 ABR SLC35D4 ATP2B2 EPPIN AC063944.3 ENSG00000214908
DZIP1L TMT1A CCDC66 TMEM243 VANGL1 HOXA1 LOXL2 PCNA PRPF40B NRCAM PCNX1 ZNF415 AC007405.3 ZNF768 ENSG00000226968 SPSB3 AL590705.1 CAPZA1 ZNF644 H2BC4 GAPDHP55 TPM1 YIF1B MIR4727 ENSG00000229738
RPL7P17 PTP4A1 ZFYVE16 LINC02388 ASAH1 AL109811.4 GTF2H2C TSSK3 POU1F1 MAP3K4-AS1 AC019254.1 LINC00415 RNASEH1P2 LOC124901526 ENSG00000280360 CENPC ZNF260 ENSG00000253320 PAAF1 WDR44 ENSG00000223282 CHL1 CIC CCNG2P1 SRRM2-AS1
CENPX AC027763.2 BCAR1 CNTNAP2 AL353803.2 DDAH2 RAB3IP-DT AC103702.1 WDR36 LOC105371062 SCAMP5 TMEM209 STAC3 EML4 DUS4L EFNA3 H2AC17 PNPLA8 ZNF620 RPL34-DT CIBAR1 ENSG00000267416 AL355802.3 LOC101928107 ACTR5
MBIP ITGB1-DT ARHGAP10 RELCH BANP NFATC4 PPOX NUB1 ANKHD1-EIF4EBP3 LOC101927093 ENSG00000232528 IP6K3 SEPTIN8 CCAR2 LINC01905 AC090286.1 ENSG00000219433 KLK4 ENSG00000280365 CNTN6 ENSG00000224888 AC011595.2 RN7SL610P RPS23 KCP
IFT43 RPS15AP24 KHDRBS3 CPOX ENSG00000278388 TMEM121B UGDH-AS1 HMGN1P17 SPRR2D GOLGB1 PRICKLE2-AS3 NUP88 STMP1 AC010605.1 MRPL17 LZTS2 CRLS1 ATP5F1E FAM74A3 RNASEH1-DT ENSG00000217801 DMAC2L ENSG00000259699 HDAC8 LOC105372705
HNRNPK KCNMB3 EIF2AK3 ENSG00000224764 FBXL5 HEXA MMP11 RPSAP54 CADPS2 ADNP SESN1 FBRS BPGM SLC30A6-DT AC013549.4 RNU2-49P ZMYND8 ZNF195 RNU4-65P ENSG00000254929 AGAP2-AS1 TARS3 TTC4 POLR1F SLC35A3
ATP8B1-AS1 AFG2A CBX6 TSPY26P TBC1D2B DERL3 ACOT13 UBE4A ENSG00000253771 GALNT14 TOR2A DYRK3 ENSG00000228956 RNU6-1090P ENSG00000278986 LINC01191 AL033528.2 PTGES3L-AARSD1 FABP6 TRIDDENT EXT2 AC011824.1 TRBV8-1 PROZ DACT1
RAPGEFL1 NFKBIL1 ENSG00000279221 LOC124906209 ENSG00000224063 TOMM40 ENSG00000250667 LINC02734 METRNL NUP35 MKNK1 ENSG00000258537 DDC STAMBP MBOAT1 ENSG00000231441 ENSG00000256589 RPL7L1 AL158042.1 THG1L ENSG00000233396 TTF1 SHROOM3 AP001094.1 ENSG00000236480
AL121761.1 ENSG00000283440 ZNF568 ENSG00000230427 MAP3K6 LINC02739 HMGB3P28 ENSG00000249755 ENSG00000258568 PLEKHA6 AC006150.1 MIR3681HG ENSG00000224086 COQ4 UQCRC2 AC009948.2 TMEM120B CEP78 AL008721.2 YWHAG RBPJL NUP188 SBF2 MRPS11 SLC68A1
NFIA AFAP1 AZI2 SCRN3 FAM169BP MIR3914-1 TAL1 SLC38A4 PCNX4 CRTC2 PELO ENSG00000223815 NDRG4 ENSG00000228430 RNA5SP104 DOK6 ENSG00000268401 ENSG00000278883 LMTK1 ARL2BP LINC01275 TESK1 MIR10B LINC02321 BNC2
NUP98 RALGDS AL162151.1 AC022509.4 PEX26 ZNF670 AC020634.2 DNM1 TM4SF1 RPL7L1P9 AC055736.1 ENSG00000226032 TAX1BP1-AS1 RAB15 ENSG00000249307 AC009779.5 NBPF3 MIR609 RPL3L LINC01252 TAF13 MIR7-2 ENSG00000230140 SCML4 AL772155.1
SIPA1 SEMA4A EEF1DP6 SLC12A9 DEFB127 RO60 RN7SL228P AC245884.8 AC024610.2 MIR635 CALCA LOC124900886 AC245014.1 PCID2 ENSG00000249743 AC083880.1 SLC25A19 EMSY-DT BCL2L13 JPH4 MTND1P9 DNAJC28 MIOXP1 PPM1H ENSG00000206120
OVOS2P ZNF891 CCNL2 ANAPC2 ZNF252P-AS1 AC084024.3 RAD17 ATP9B CHPT1 ETV5 ZNF3 AC010198.1 ENSG00000283533 ENSG00000202187 CCT7 TOP1MT MLX LINC03019 BMERB1 LINC02777 LINC02506 ENSG00000259635 ENSG00000275673 TEX48 ENSG00000236811
CUX1 FAM170B PTPN23 PHF10 RPL7P25 ESPN RPS18P10 LOC100419851 SPEN CRBN WFDC5 WBP4 KIAA1191 SEC11C CPLANE2 ENSG00000213522 FAM240C DPY19L3 ZNF229 HDAC5 LETM1P1 AZIN1 ZSCAN12 NAB2 CHST4
RNF43 ENSG00000230287 NDUFA6 RBM24 CAPRIN1 YTHDC1 SLC11A1 ENSG00000230647 TGFBI DNAJC18 MTHFD1L LOC107985643 RN7SL473P OGA NDRG2 AC005845.1 DHODH PRKAG2 LINC02432 ADD1 ENSG00000283245 YARS2 IL5RA SEMA4D IK
YWHAQ SAMD14 FSAF1 HNRNPH3 ENSG00000272145 MCTP2 SLC25A3 A1BG-AS1 KIAA0753 UBXN11 NCAM1 SYTL3 AL662844.4 PDCD1 CD36 IREB2 SLN PFN2 UBE2Q1 FERMT3 AL158166.1 ENSG00000196295 DYRK1A MAGI2-AS3 MRPL24
SHCBP1 ENSG00000156273 NRAD1 RPLP1P13 RNU6-36P TRAF6 CCDC90B ZNF202 GGT7 PTPRD-AS1 PLEKHD1 AAK1 ENSG00000254884 CHRNA1 ENSG00000170919 SEC14L6 ENSG00000259925 CEACAM7 AC007036.3 BCL2L10 NRAV KRT8P49 MIR4486 NCAPD3 RNU6-1068P
TEN1-CDK3 CSAD ZNF212 MIR584 RBBP4 LINC03062 SLC22A23 AL031674.1 SDHAP4 KMT2E OR10G8 ACO2 SBDS ROBO1 SUPV3L1 PRADC1 ABCB8 ENSG00000248696 ATAT1 MRPS28 DNAJA1 ORAI1 TM2D2 RGS11 ZNF585B
ENSG00000124593 MIR5571 STEAP2 GPN3 TSN ENSG00000267165 CCDC178 BRK1 MT-ATP6 AL731577.1 ILK TMEM94 ENSG00000176124 KRT18P59 EDRF1-DT IQUB RPSAP14 ENSG00000280037 SUPT7L MIR3973 MROH7 TRAPPC9 LINC01411 ENSG00000273189 ENSG00000236773
SNCB PSMB3P2 AKR1B15 RCHY1 GH1 CHCHD4P1 TRGV9 RNA5SP45 HEXD MRPL22 LINC01443 NCAPG RAI1 RN7SKP117 LOC124904701 RRM2B ELN COPRS ENSA TRIL ENSG00000229291 WNT2B MAP3K3 MIR5188 ZNF287
BOLA3 TRIM33 AL024497.1 MAP3K20 PPTC7 ENSG00000262222 SLC25A25 UQCR10 FBLN1 ENSG00000233047 CCDC126 HGSNAT CFAP65 RFX1 NCAM2 FAM216A ENSG00000248275 AL050403.2 KATNA1 ENSG00000279504 ABCA17P THAP10 SP110 CDKL2 DNAJB5P1
RN7SKP242 SBK3 IGLV7-46 IFIT2 KCNH3 RNGTT ZNF91 ENSG00000262001 RN7SL434P MIR124-2 AC010487.3 TXNL1 TRBC2 H3P33 AC048341.2 APOF FGFR2 PPARGC1A TRIP11 MIR6133 AC016394.2 DUSP3 SMG7 TTC5 AL008723.1
EHBP1L1 ENSG00000246095 RN7SL149P DENND5B MT-ATP8 IKBKB LOC124901507 DHX30 FCHO1 OSTC MAGI2 LCN10 C20orf141 TFAP4 MYO9A ENSG00000240244 ITGAX PIANP SCN1B NEK4 TIAM1 AC006238.1 ENSG00000204685 NECAP1 PLEKHH3
SPTLC1 GKAP1 LOC124905170 AC127496.2 BRME1 LOC124900893 SCAND3 ENSG00000277981 ENSG00000259532 PLCZ1 AC133550.3 ARRDC3 AC074011.1 TLE4 BPTF SSPOP RNF31 DFFB ENSG00000260795 RFK LOC107984784 FLRT3 POGZ ABALON ZNF264
HAX1 BICD2 ENSG00000270739 ENSG00000253516 ETV1 EBLN2 ENSG00000257221 ENSG00000268858 AL161645.1 LINC01322 ETFA GOLGA5 RLF CDK12 CXCL11 ATF5 GGPS1 UMPS UPP2 TMEM177 ELAPOR1 LOC124904137 LOC124900210 CATSPER4 SLC25A18
ENSG00000259579 RNA5SP283 DENND4A LARGE2 LNP1 SLC3A2 LINC03048 GTF2A1 AC006449.2 VHLL CCDC9 SYT1 AC022201.1 CFB GLRA2 ENSG00000270136 ZNF804B AC015871.4 MCM5 RFC1 AC006116.5 SPP1 ENSG00000230879 WDR43 ENSG00000279024
RACGAP1 NEFH NSRP1 MIR4503 ANLN TLN2-AS2 BOD1L1 CAND2 NLN EMC7 ZNF536 AL121894.2 EWSR1 SPAG16 CACNA1G SMYD5 SIRLNT SLC9A6 ENSG00000253086 LMF1 MIR130AHG RBM15 AL049840.5 PHF7 SNORA16A
TLL2 TBC1D14 CSNK1A1 NFKBID MIR4776-2 PPM1L CLEC3B BTG2-DT SIAH1 SPATA31D5P ENSG00000259467 ENSG00000283101 TRPC6P7 NLRC3 PIGT FGGY CCNT2 CCNB1IP1 USH1C PIGU CCDC13-AS2 MYLK3 KCND3-AS1 LRCH3 MGAT1
DANT2 LINC02846 AL592431.1 LYPD6 SVOPL SMG8 RNA5SP97 IFT56 TSPAN9-IT1 FBXO38 ENSG00000133808 AL132711.1 SDF2L1 HADH AL645608.1 ENSG00000235629 SDF4 AC090358.1 AL031598.1 ANKRD26P3 SNAP25-AS1 TUSC3 ZDHHC11 MBOAT7 MAP2K4
APOL3 TMEM182 AHSA2P SPATA20 RGS3 DLX4 ATXN7 ENSG00000256083 ENSG00000271002 NAA38 RNU6ATAC3P ENSG00000225710 ADAMTS14 ENSG00000227028 KIAA0586 CLSTN1 RN7SKP141 TLE1 AC100778.3 LINC02366 ENSG00000224403 RPL21P99 PRXL2B DCLRE1B PPFIA4
KLKB1 ENSG00000236770 AC021739.5 NME7 PACRG-AS3 PTGS2 HSPB8 AATF ENSG00000213205 CCDC28A-AS1 ARMCX3 CGAS ZNF28 HABP2 SMAP1 RNF111 BAZ1A-AS1 FAM178B TCF21 NSUN4 DERA PID1 RNA5SP368 FAXDC2 KLHL29
AC073957.1 PRKRA MIR509-2 FBXW8 ENSG00000235819 CARD8 AC005486.1 CUL2 DST NUP58 AC093152.1 RPL23AP79 COL18A1-AS2 GGA3 RN7SKP94 CALD1 LINC01829 C11orf58 RNU6-340P PRANCR NIPAL3 ENSG00000280607 SMG1P3 LINC02473 SLC11A2
PEAK1 ELP5 XIAP GAPLINC SPRYD4 ENSG00000280439 ARL5B KCND3-IT1 CYP2J2 ENSG00000186854 ARHGAP28 CLEC4C LINC02639 RNU6-945P INTS1 HOMER2 RN7SL822P RALA PLEKHG2 SMAP2 ENSG00000278863 CFI ERCC1 CA13 PKNOX2
HIST2H2AA3 ELP3 CHPF MAP3K8 ASPHD1 SYTL2 SLC2A4RG NFE2 KIZ PFKM MIR567 AC091685.1 H3-3B ENSG00000213160 CLDND2 NOBOX BABAM2 CYGB NCK1 PRNT FSBP CFAP210 DCAF10 VBP1 ZFP82
SAMD13 MIR4423 AL031668.1 LINC01923 AC092920.1 ZNF518B RNF214 MT-TA IGSF11 ENSG00000280363 UBE2D3 CNGA4 RNU6-500P DLL3 RNF103 VARS2 CDC25A ARL2BPP10 ENSG00000241641 LINGO1 GPR19 MOK RBMS3 LOC124900534 TINAGL1
AL354984.2 AJ003147.2 GOLGA2P5 ZBTB7C C12orf60 KLHL2 CAPS2 GALC TIA1 FBXO45 BIN1 NAA80 PPP2CA TTL ENSG00000258689 RAB26 PHYKPL NR4A3 DYSF SUSD4 SBDSP1 FARP2 ENSG00000278638 MTPN NTN4
AC023946.1 TMC2 MAP3K5 ENSG00000237620 AC104640.1 TNIP1 PRAMEF25 ENSG00000278894 ENSG00000229609 CC2D2A ZNF679 KPNB1 MED25 MMS19 NDUFA3 MARS1 IGLV1-40 SNORA54 CT45A11P INPPL1 NECAB3 CEP350 FBN2 ATAD3B SH3BP5L
MIR638 ERVW-1 AC104836.1 RNU2-36P ENSG00000251518 HMGN5 TBL1X JDP2 MIR8089 LOC105375623 ENSG00000227882 KHNYN CASC2 FAM228B BRCC3 ENSG00000270562 ENSG00000230630 ATP2C2 BCRP3 ZNF277-AS1 DLG4 STAG3 USP20 RUNDC3B A2ML1
MIR4268 SNORA24 C22orf39 RPL10P12 AC004637.1 ENSG00000270067 TMUB2 MSRB1 FMNL2 SNORD45B RRAGC PAFAH1B1 HNRNPL RRAGC-DT ENSG00000279996 COMMD2 ENSG00000248799 FAM13C CDH2 ANTXR1 LINC01609 RN7SL233P LOC101926948 RNU5A-4P SNORD53
SPATA2P1 PIEZO1P1 TSACC AC113398.2 KRT18P52 ENSG00000251680 ENSG00000242293 ENSG00000254275 BBS9 ADGRV1 ENSG00000231304 HCFC1 CCT6P3 ZNF213 USP40 CSRP3 LINC01606 NT5E RAN MRRF MFAP4 ZNF335 AIFM1 SLC19A1 FZD2
ZFAT PYM1 SNORD12 DNM2 LOC101927993 AC000035.1 Y_RNA AP002478.2 PACS2 MTMR9 LMCD1 MYO1D MFSD11 CLCA2 ERGIC3 COPE LPAL2 PSMG1 SACS TMEM269 ZNF213-AS1 MTCL2 CYP1A1 RING1 SULT2B1
ENSG00000271358 AC090260.1 RNU5A-7P SSBP1 ENSG00000264187 LILRA4 KCNJ2 SLK LINC02346 ENSG00000235044 ENSG00000270987 GNE HNRNPAB LZTS3 P3R3URF-PIK3R3 EVC ENSG00000233456 FOCAD KCNIP1-OT1 ENSG00000231894 MMP26 NID2 RHNO1 CREBL2 NUAK1
ENSG00000267654 XBP1 MICAL2 COX6A2 PCLAF KIF18A SERPINI1 EFL1P2 CYSTM1 C20orf203 CPSF6 H2AC8 NAGA HMGN1P31 ENSG00000279663 PKNOX2-AS1 SNX11 RPL36A-HNRNPH2 UROS ENSG00000280302 AASDH PSMA6 NRP2 ENSG00000227893 LINC00602
ABHD4 AC133480.1 ENSG00000279921 ENSG00000215440 HIGD1A IRF2BPL SLC15A4 TGIF1 LINC02614 PDZD7 HTATIP2 HEXB ZMYM4 RPL7P35 TDRKH FAF1 CD3E ENSG00000274344 AC060809.1 LINC00845 ENSG00000277108 PDE1A TXN LINC01708 COMMD7
SUPT20H AC087672.1 SKIC3 ENSG00000249564 RNU6-466P ARMC9 PDZD2 APOC1 PPIL1 ENSG00000279644 ZNF217 RAPGEF1 MT-TC WASL BCO1 TPSP2 ZFP62 ENSG00000279204
